Relations of Homo sapiens FAM221B in curated interaction databases, through Pathway Commons

FAM221B interacts with ANKRD11 (IntAct/BioGRID) [PMID 32296183]; ATG101 (IntAct/BioGRID) [PMID 28514442, 33961781]; ATG13 (IntAct/BioGRID) [PMID 28514442, 33961781]; CCDC13 (IntAct/BioGRID) [PMID 32296183]; CYSRT1 (IntAct/BioGRID) [PMID 32296183]; DMWD (IntAct) [PMID 32814053]; EFHC2 (IntAct/BioGRID) [PMID 32296183]; EFNB3 (IntAct/BioGRID) [PMID 28514442, 33961781]; GSC2 (IntAct/BioGRID) [PMID 32296183]; KPRP (IntAct/BioGRID) [PMID 32296183]; KRT35 (IntAct/BioGRID) [PMID 32296183]; KRTAP10-8 (IntAct/BioGRID) [PMID 32296183]; KRTAP13-1 (BioGRID) [PMID 32296183]; LBX1 (IntAct/BioGRID) [PMID 32296183]; LCE2C (IntAct/BioGRID) [PMID 32296183]; LMNA (IntAct) [PMID 32814053]; LZTS2 (IntAct/BioGRID) [PMID 32296183]; PLSCR2 (IntAct/BioGRID) [PMID 32296183]; RB1CC1 (IntAct/BioGRID) [PMID 28514442, 33961781]; SELENOO (IntAct/BioGRID) [PMID 28514442, 33961781]; SMG6 (IntAct/BioGRID) [PMID 28514442, 33961781]; SND1 (BioGRID) [PMID 33961781]; SPRED1 (IntAct) [PMID 32814053]; TRIM50 (IntAct/BioGRID) [PMID 32296183]; TSC2 (IntAct/BioGRID) [PMID 28514442, 33961781].
FAM221B interacts with ULK1 (BioGRID) [PMID 33961781].